Transcription factor: ZNF354A (zinc finger protein 354A)
Species: Homo sapiens
Database: ChEA3 tissue library, muscle
Content: genes co-expressed with the factor in samples of this tissue

Co-expressed genes (300):
CCDC112, TIPRL, DNAJC8, CISD2, TGDS, IQCB1, UBXN4, ANKRD49, TAX1BP1, AP1AR, ARL13B, SRP54, METTL4, COMMD2, RPL26, UFM1, ARL6, DDX50, VPS26A, SDAD1, PDCD10, IFT74, HPF1, KRCC1, TMCO1,
LZTFL1, RBMX2, RAB9A, SNW1, RBBP8, C5orf15, PFDN4, TCEA1, PPIL4, ZUP1, ZNF184, CHMP5, ZNF182, NIFK, RFC1, TMA16, UBLCP1, GSKIP, ANKRA2, ORMDL1, TBCA, ZBED11, POC5, RAB11A, ARL3,
EIF2S2, PCNP, PSMD10, LCA5, CNIH1, MRPL32, ZNF670, RTRAF, TEX30, YEATS4, POLD3, CCDC82, NMI, SUMO1, RSL24D1, GGPS1, SNRPB2, RAB5A, SF3B6, SNX6, ZNF222, FRG1, RPS17, MTHFD2, EIF3M,
NUDT5, CASP6, BTG3, LRIF1, TBP, RPL15, MBIP, NUCB2, FUNDC1, KIAA1586, RBM34, OSTC, TAF9, RNF113A, PSMA4, AZI2, ARL1, MEAF6, C1GALT1C1, CEP290, CFAP36, SASS6, SELENOS, RMND1, DNAAF2,
RBM7, ZC2HC1A, ERP44, TVP23B, NOL7, BRIX1, CFDP1, GTF2H1, SAXO6, ATG4C, ENOPH1, NRBF2, RPS6, MAGOHB, LSM1, TXNDC12, PSMG2, TARS1, CEP15, SREK1IP1, RAB39B, ACTR6, TDP2, POLR1F, NDUFAF2,
ARFGAP3, MANEA, TAF12, PPIH, CHMP2B, PAK1IP1, TMEM216, SMIM10, JRKL, RWDD2A, PSMA5, RFC4, KYAT3, SSB, TMEM167A, SRP72, METTL18, SUMO2, CCDC59, GGCT, MEA1, MIS12, MBLAC2, SNX2, EEF1E1,
GMCL1, TOM1L1, SRP19, MCTS1, TMED10, COQ10B, DRAM2, COX7A2L, IFT25, TCEAL8, DERL2, EXOSC8, GEMIN8, POLR2K, HSPA13, RPP40, SARNP, CLINT1, TOMM5, TBPL1, CDC23, TMEM267, ARFIP1, MED31, RIOK1,
TAF1B, ZCCHC17, CLDND1, XRN2, NR2C2AP, PRRC1, DCAF13, VAMP7, TMEM126B, LTV1, TRMT112, FAM76B, PLRG1, ABI1, MED19, SUZ12, ZFP69, RBIS, FRG1CP, COMMD8, HMGXB4, GTF2B, RPF1, SELENOF, RPS27L,
BNIP1, PPCS, CD58, STT3A, BBS7, LRR1, RPL19, TMEM39A, OSCP1, SCOC, HAUS1, ADPRM, BLOC1S2, UTP14A, SEC62, GOLT1B, PBDC1, DYNLL1, MED10, BBS12, SLC25A14, ARF4, ATG3, RPL7, LARP7,
C8orf48, BLZF1, ALG5, ZNF155, ALKBH2, ESD, SUB1, FAF2, CIRSR, IFT52, METTL23, ABITRAM, LY96, VPS25, CETN2, GPATCH11, JADE3, ZNF165, CDK7, TXN, DIMT1, VEPH1, DYRK4, TYW3, RPL31,
SRR, SLC35A1, BBS10, MAP9, RPS27A, CWC27, POLR2H, LEO1, GOLGA7, NECAP1, ZCCHC7, ZSCAN16, SPCS2, TXNDC9, PIERCE2, MOSPD1, PDCL, ACP1, PRPF40A, SFR1, TCEAL9, SLC35B3, TMEM14C, ORC5, BTF3,
RBBP9, EIF5A2, SPA17, SLC39A6, CFAP97, NKAPD1, COIL, CBX3, TMEM167B, LRRCC1, SS18L2, MAGOH, PACC1, PIGK, CCDC174, DPY30, PPP2R3C, ATP10D, TOPORS, TMEM243, EAPP, NARS1, CLP1, XPOT, HYLS1
